Cell type: Effector CD8+ T cell, Ovary, Ovarian Cancer
Species: Homo sapiens
Database: CellMarker 2.0
Cell Ontology: CL:0001050
Papers: Immunogenomic profiling determines responses to combined PARP and PD-1 inhibition in ovarian cancer. Nature communications 2020 (PMID 32193378)
Tissue: Ovary
Condition: Ovarian Cancer

Marker genes (2):
- CD8A (CD8 subunit alpha): experiment (PMID 32193378)
- CD3D (CD3 delta subunit of T-cell receptor complex): experiment (PMID 32193378)
